# rno-miR-122-5p

Organism: Rattus norvegicus
Source: miRDB v6.0
Method: targets predicted by MirTarget, scored from 50 to 100; a score above 80 is most likely real

Predicted targets, score 80 to 90 (23):
Adgrb2, Ankrd13c, Arfip2, Atp1b1, Ccng1, Cd320, Cenpf, Dagla, Dglucy, Git1, Grem2, Map3k12, Mixl1, Nfat5, Pde7a, Ppip5k1, Pxmp4, Rnf7, Sfxn1, Slc25a34, Slc41a1, Slc52a2, Tbc1d10b

Predicted targets, score 90 to 100 (10):
- P4ha1 (prolyl 4-hydroxylase subunit alpha 1)
- Hnrnpu (heterogeneous nuclear ribonucleoprotein U)
- Brpf1 (bromodomain and PHD finger containing, 1)
- Cpeb1 (cytoplasmic polyadenylation element binding protein 1)
- Papola (poly (A) polymerase alpha)
- Gys1 (glycogen synthase 1)
- Slc7a1 (solute carrier family 7 member 1)
- Fundc2b (FUN14 domain containing 2B)
- Aldoa (aldolase, fructose-bisphosphate A)
- Ror1 (receptor tyrosine kinase-like orphan receptor 1)
